Relations of Homo sapiens C1orf50 in MSigDB transcription factor motif sets, through Pathway Commons

C1orf50 has its expression controlled by ELK1; SP1.